# Myopathy mitochondrial cataract

Organism: Homo sapiens
Source: Enrichr library Rare Diseases AutoRIF Gene Lists
Set type: genes associated with a disease
Resource: https://amp.pharm.mssm.edu/geneshot/

Genes (40):
TMEM70 ABHD12 DDHD1 POLG DDHD2 OPA3 PRKN POMC COX17 MTM1 NUCLEOLIN PNPLA6 SCO2 BAX PTDSS1 SOD1 CYP2U1 EPG5 ANO10 AGA GFER DGKE SLC25A4 MT-CYB COX11
MGA POLE SCO1 COX19 SERAC1 CHKB ATP7A PCYT1A ATOX1 ATP7B TWNK SLC25A24 TAFAZZIN IARS2 AGK
